# Leukemic_stem_cell

Organism: Homo sapiens
Source: Enrichr library Jensen TISSUES
Set type: genes or proteins expressed in a tissue or cell type
Resource: http://tissues.jensenlab.org/

Genes (14):
CD33, CD96, CLEC12A, EVPL, FLT3, HAVCR2, HOXA9, KAT6A, MIR1469, NPM1, NUP98, PHF23, RUNX1, STAT5A
